NEK4 (NIMA related kinase 4)
Homo sapiens, KEA3, PhosD.All library

Content: substrates predicted by PhosD

Predicted substrates (108):
- ALX4 (ALX homeobox 4)
- ALYREF (Aly/REF export factor)
- BARD1 (BRCA1 associated RING domain 1)
- BCL11A (BCL11 transcription factor A)
- BCL11B (BCL11 transcription factor B)
- BIRC2 (baculoviral IAP repeat containing 2)
- CCNH (cyclin H)
- CHD3 (chromodomain helicase DNA binding protein 3)
- CHD4 (chromodomain helicase DNA binding protein 4)
- CHD7 (chromodomain helicase DNA binding protein 7)
- CNOT6 (CCR4-NOT transcription complex subunit 6)
- CPSF2 (cleavage and polyadenylation specific factor 2)
- CSTF2 (cleavage stimulation factor subunit 2)
- DCLRE1B (DNA cross-link repair 1B)
- DDX18 (DEAD-box helicase 18)
- DDX39B (DExD-box helicase 39B)
- DHX9 (DExH-box helicase 9)
- DNMT1 (DNA methyltransferase 1)
- DNMT3B (DNA methyltransferase 3 beta)
- DTX1 (deltex E3 ubiquitin ligase 1)
- DTX2 (deltex E3 ubiquitin ligase 2)
- DTX3 (deltex E3 ubiquitin ligase 3)
- DTX3L (deltex E3 ubiquitin ligase 3L)
- EGR2 (early growth response 2)
- ELAVL1 (ELAV like RNA binding protein 1)
- EPAS1 (endothelial PAS domain protein 1)
- EXOSC4 (exosome component 4)
- EXOSC5 (exosome component 5)
- EXOSC6 (exosome component 6)
- EXOSC8 (exosome component 8)
- FHL1 (four and a half LIM domains 1)
- FOXP1 (forkhead box P1)
- G3BP1 (G3BP stress granule assembly factor 1)
- GTF2B (general transcription factor IIB)
- GTF2E1 (general transcription factor IIE subunit 1)
- HHEX (hematopoietically expressed homeobox)
- HIC1 (HIC ZBTB transcriptional repressor 1)
- HIF1A (hypoxia inducible factor 1 subunit alpha)
- HOXA3 (homeobox A3)
- HOXC4 (homeobox C4)
- HSP90AA1 (heat shock protein 90 alpha family class A member 1)
- IKZF1 (IKAROS family zinc finger 1)
- JADE2 (jade family PHD finger 2)
- KDM1A (lysine demethylase 1A)
- KDM5A (lysine demethylase 5A)
- KLF5 (KLF transcription factor 5)
- LIMS1 (LIM zinc finger domain containing 1)
- LMO4 (LIM domain only 4)
- MAP3K1 (mitogen-activated protein kinase kinase kinase 1)
- MAX (MYC associated transcriptional regulator X)
- MEOX1 (mesenchyme homeobox 1)
- MLX (MAX dimerization protein MLX)
- MNAT1 (MNAT1 component of CDK activating kinase)
- MTA1 (metastasis associated 1)
- MTA2 (metastasis associated 1 family member 2)
- MTMR3 (myotubularin related protein 3)
- MTREX (Mtr4 exosome RNA helicase)
- MXD1 (MAX dimerization protein 1)
- MYC (MYC proto-oncogene, bHLH transcription factor)
- MYCL (MYCL proto-oncogene, bHLH transcription factor)
- MYCN (MYCN proto-oncogene, bHLH transcription factor)
- MYF6 (myogenic factor 6)
- MYOD1 (myogenic differentiation 1)
- MYOG (myogenin)
- NCOA1 (nuclear receptor coactivator 1)
- NCOA3 (nuclear receptor coactivator 3)
- NCOR1 (nuclear receptor corepressor 1)
- NMI (N-myc and STAT interactor)
- NSD1 (nuclear receptor binding SET domain protein 1)
- NXF1 (nuclear RNA export factor 1)
- PABPC1 (poly(A) binding protein cytoplasmic 1)
- PAX3 (paired box 3)
- PAX6 (paired box 6)
- PHC1 (polyhomeotic homolog 1)
- PHC2 (polyhomeotic homolog 2)
- PML (PML nuclear body scaffold)
- POU3F2 (POU class 3 homeobox 2)
- POU3F3 (POU class 3 homeobox 3)
- POU5F1 (POU class 5 homeobox 1)
- PRRX1 (paired related homeobox 1)
- PRRX2 (paired related homeobox 2)
- RBPMS (RNA binding protein, mRNA processing factor)
- REST (RE1 silencing transcription factor)
- RNF2 (ring finger protein 2)
- SIX3 (SIX homeobox 3)
- SIX4 (SIX homeobox 4)
- SMARCAD1 (SNF2 related chromatin remodeling ATPase with DExD box 1)
- SOX10 (SRY-box transcription factor 10)
- SOX2 (SRY-box transcription factor 2)
- SP1 (Sp1 transcription factor)
- SSX3 (SSX family member 3)
- SUZ12 (SUZ12 polycomb repressive complex 2 subunit)
- TCF12 (transcription factor 12)
- TERF1 (telomeric repeat binding factor 1)
- TERF2IP (TERF2 interacting protein)
- TNRC6A (trinucleotide repeat containing adaptor 6A)
- TNRC6B (trinucleotide repeat containing adaptor 6B)
- TNRC6C (trinucleotide repeat containing adaptor 6C)
- TRIM28 (tripartite motif containing 28)
- TUT1 (terminal uridylyl transferase 1, U6 snRNA-specific)
- YY1 (YY1 transcription factor)
- ZC3HAV1 (zinc finger CCCH-type containing, antiviral 1)
- ZEB2 (zinc finger E-box binding homeobox 2)
- ZFPM2 (zinc finger protein, FOG family member 2)
- ZNF446 (zinc finger protein 446)
- ZNF597 (zinc finger protein 597)
- ZNF827 (zinc finger protein 827)
- ZZZ3 (zinc finger ZZ-type containing 3)
